ZNF146 (zinc finger protein 146)
Homo sapiens, ChEA3 tissue library, endocrine glands

Content: genes co-expressed with the factor in samples of this tissue

Co-expressed genes (300):
GNG12, BAZ1B, CRYZP1, RBL1, PTGER2, MTPN, DYRK3, SET, CD70, RP4-814D15.1, MCM7, FERMT2, RCOR1, MAGEC2, RALGAPA1P1, SHOX2, PTBP3, ZBTB11, DTL, SRPK2, NCAPG2, FAM111B, SOCS4, ZNF627, USP1,
XRCC3, VMA21, PAICSP1, RBBP8, RNGTT, ULBP3, PTAR1, MAGEA12, ATAD2, PCSK1, CHD8, RP11-272L13.4, ZNF700, HAPLN1, PPP1R12A, PVR, GPNMB, C4orf46, RAD23B, ZNF398, MAGEA1, CPD, HNRNPA1P29, GNAT3, LBP,
MMP16, RBM27, ZNF441, CHD1, HASPIN, MAGEA9B, SUCLA2P2, NCR3LG1, CDC42, TFRC, NUFIP2, SLC39A14, NUP205, LIN54, CELF1, OTOGL, ZNF473, NAMPTP1, TRPC4, ARHGAP5, MYH13, ZNF367, IFRD1, URB2, MAK16,
POLA1, GPR3, ZNF184, RRN3, RPRD1B, CLDND1, SENP1, ZNF282, LAMP2, AMD1, BAZ1A, YWHAG, ZBTB6, FANCB, RPS6KA3, DDX20, AK4, YES1, NUP153, EGFL6, USP37, PTGS2, ERCC6L, RP11-330M2.4, NUP58,
RLIM, TTI1, ARRDC3, MAGEA3, EZH2, CTDSPL2, RP3-407E4.4, RP11-30H9.1, PAGE2, HMGB1P14, H2BP1, MAGEA2B, HACD2, E2F1, ATP2B1, RP11-1070B7.2, CFHR3, HIF1A, TET1P1, KRT18P54, RAB8B, ZNF680P1, CDK2, DUTP2, AP1S2,
NFYA, KIRREL1, PNP, RP11-959I15.1, ZNF800, H4C14, NAMPT, TIPARP, KRT12, ZNF887P, PWWP2A, KPNA4, TICRR, CSAG1, UHRF2, AFG2B, RP11-114M5.1, EPHA5, M6PR, MET, H2AC15, TWSG1, EIF4H, POLR3D, SYT1,
RIMBP3C, MCM10, CCNE2, EXT2, RAD17P2, CXADR, AC073091.2, MKLN1, BRAF, MAD2L2, NF1P4, H2BC17, TOPBP1, ZNF625-ZNF20, RBM12, DSCR8, CDC25A, CTBP2P8, H2AC16, RP11-156P1.2, ZNF484, ZNF695, SAR1A, FAT1, ADAM17,
STRIP2, SPAG5, TRIM9, YWHAZ, ISL2, MDFIC, UBA6, TNC, RPSAP13, KRT75, COX6A1P2, ETF1, SLC19A2, FBXO32, CXCL2, RBM15, RBM24, AKAP9, ARL13B, MAPK6P3, LARP1B, NPAT, MTND4P32, AHR, MFAP3,
FAP, RRAGD, EREG, BARD1, RP11-406H23.5, MASTL, LRP12, BAG4, SLC9A6, WDR36, TNPO1, DSCR4, SLK, RP11-225N10.3, NEMP1, OCLM, PLEKHF2, ZNF805, TLCD3A, ZBTB10, RP11-235P11.1, SGPP1, H3C3, MRPS18BP2, B3GNT5,
ZNF35, ANKRD17, ZBTB33, ONECUT2, HBS1L, ZNF324, E2F3, CLIC4, DZIP1L, DNTTIP2, SDCBP, PSMD8, ADCY8, VEZF1, TYW1B, ZNF644, MTCL3, KLHL11, CDC6, RP11-1070B7.3, CAP1, SMCHD1, TPBG, CTD-2269E23.2, CYCS,
TSPAN8, NCS1, MOB1A, AC004980.10, LTN1, HBP1, YBX1, RAD18, RP11-173G21.1, MAGEA2, PSEN1, AC011290.5, SURF4, SEC24D, OR2L1P, FUBP1, KCTD9, TRMT61A, RASAL2, LCORL, CDK14, TUBA1B, KLHL25, RP11-680G24.4, CKS1BP3,
SRFBP1, NOTCH2, RFC5, RP11-39C10.1, CDCA4, HNRNPA1P68, BATF3, ZNF155, ZNF823, SEMA3C, RP11-75A9.3, C9orf153, PHB1P12, HEATR1, GCNT1P2, ZNF281, RP1-106C24.1, REV3L, CDH24, FEM1C, ARL5B, EIF4A2P2, TOR1B, SEPTIN7P6, ARRDC4
